# HGD

Organism: Homo sapiens
Source: miEAA, miRTarBase mature

microRNAs (2):
- hsa-miR-26b-5p
- hsa-miR-335-5p
